PURPURIN
Homo sapiens, Probes & Drugs

Targets (30):
- DAPK1 (death associated protein kinase 1): biochemical pActivity 6.05
- MAOA (monoamine oxidase A): biochemical pActivity 5.6; cellular pActivity 5.1
- KDM4E (lysine demethylase 4E): biochemical pActivity 4.72
- FBXO3 (F-box protein 3): biochemical pActivity 4.75
- FTSZ: biochemical pActivity 4.96
- TTR (transthyretin): biochemical pActivity 4.92
- MAPT (microtubule associated protein tau): biochemical pActivity 4.85
- L3MBTL1 (L3MBTL histone methyl-lysine binding protein 1): biochemical pActivity 4.5
- MAOB (monoamine oxidase B): cellular pActivity 4.4
- GLD-1: biochemical pActivity 5.17
- GROS: biochemical pActivity 5.11
- CYP3A4 (cytochrome P450 family 3 subfamily A member 4): biochemical pActivity 4.5
- MAPK1 (mitogen-activated protein kinase 1): biochemical pActivity 4.7
- KMT2A (lysine methyltransferase 2A): biochemical pActivity 4.68
- TST (thiosulfate sulfurtransferase): biochemical pActivity 5.64
- ALOX15 (arachidonate 15-lipoxygenase): biochemical pActivity 5.25
- HPGD (15-hydroxyprostaglandin dehydrogenase): biochemical pActivity 4.57
- RECQL (RecQ like helicase): biochemical pActivity 5.3
- GROL: biochemical pActivity 5.11
- HSPD1 (heat shock protein family D (Hsp60) member 1): biochemical pActivity 4.64
- ALDH1A1 (aldehyde dehydrogenase 1 family member A1): biochemical pActivity 4.88
- ACHE (acetylcholinesterase (Yt blood group)): biochemical pActivity 6.52
- HSD17B10 (hydroxysteroid 17-beta dehydrogenase 10): biochemical pActivity 5.3
- BRCA1 (BRCA1 DNA repair associated): biochemical pActivity 4.4
- HSPE1 (heat shock protein family E (Hsp10) member 1): biochemical pActivity 4.64
- TDP1 (tyrosyl-DNA phosphodiesterase 1): biochemical pActivity 6.5
- ALOX12 (arachidonate 12-lipoxygenase, 12S type): biochemical pActivity 5.45
- MEN1 (menin 1): biochemical pActivity 4.68
- CYP1B1 (cytochrome P450 family 1 subfamily B member 1): biochemical pActivity 5.91
- CYP1A1 (cytochrome P450 family 1 subfamily A member 1): biochemical pActivity 5.26
